Organism: Homo sapiens
Source: GTRD 20.06 (part 1 of 4)
Method: at least one ChIP-seq meta-cluster of the factor in the promoter, -1000 to +100 bp from the transcription start site

Bound genes (9814):
A1BG, A2M, A2M-AS1, AAAS, AADACP1, AADAT, AAGAB, AAK1, AAMDC, AAMP, AAR2, AARS2, AARSD1, AASDH, AASDHPPT, AATF, ABALON, ABCA10, ABCA11P, ABCA15P, ABCA3, ABCA5, ABCB1, ABCB6, ABCB7,
ABCB9, ABCC10, ABCC11, ABCC12, ABCC13, ABCC2, ABCC3, ABCC4, ABCC5, ABCC5-AS1, ABCD1, ABCD3, ABCD4, ABCE1, ABCF1, ABCF3, ABCG5, ABHD10, ABHD12, ABHD13, ABHD14A, ABHD14A-ACY1, ABHD14B, ABHD16A, ABHD17B,
ABHD2, ABHD5, ABI1, ABI2, ABITRAM, ABL1, ABLIM1, ABLIM3, ABRAXAS2, ABT1, ABTB1, ABTB2, ABTB3, AC002128.2, AC002310.4, AC003102.1, AC003685.1, AC004156.1, AC004160.1, AC004233.1, AC004233.2, AC004233.3, AC004771.4, AC004803.1, AC004839.2,
AC004895.1, AC004908.2, AC005280.1, AC005288.1, AC005332.1, AC005342.1, AC005523.1, AC005540.1, AC005609.5, AC005614.1, AC005618.1, AC005632.3, AC005828.4, AC005920.1, AC006026.3, AC006238.1, AC006449.2, AC006449.6, AC007014.2, AC007029.1, AC007249.1, AC007250.1, AC007405.3, AC007731.3, AC007834.1,
AC007881.3, AC007950.2, AC008063.2, AC008083.3, AC008438.2, AC008440.3, AC008443.4, AC008494.3, AC008572.1, AC008592.2, AC008608.2, AC008676.1, AC008686.1, AC008734.2, AC008735.2, AC008763.1, AC008764.6, AC008897.2, AC009041.3, AC009088.3, AC009093.4, AC009097.4, AC009118.2, AC009126.1, AC009133.4,
AC009163.7, AC009309.1, AC009486.1, AC009560.1, AC009570.1, AC009812.1, AC009955.2, AC009961.1, AC010198.1, AC010201.1, AC010271.2, AC010319.3, AC010327.5, AC010336.1, AC010336.2, AC010387.1, AC010654.1, AC010761.2, AC010761.5, AC010997.5, AC011445.2, AC011462.2, AC011468.5, AC011481.1, AC011731.1,
AC011815.1, AC012313.7, AC012313.9, AC012358.3, AC012366.1, AC012409.1, AC012506.2, AC012615.1, AC012676.3, AC013356.2, AC013546.1, AC013549.3, AC013565.3, AC013726.1, AC015712.1, AC015712.7, AC015795.1, AC015802.4, AC015802.5, AC015813.1, AC015819.2, AC015912.3, AC016027.1, AC016257.1, AC016405.2,
AC016738.1, AC016773.1, AC016831.1, AC016876.3, AC017002.1, AC017083.1, AC018521.2, AC018553.2, AC018653.1, AC020656.1, AC020661.4, AC020765.2, AC020891.1, AC020891.2, AC020931.1, AC020978.4, AC021242.3, AC022007.1, AC022201.2, AC022364.1, AC022509.4, AC022613.2, AC022784.6, AC022916.1, AC023137.1,
AC023906.3, AC024267.6, AC024575.1, AC025048.1, AC025165.4, AC025259.1, AC025262.1, AC025283.2, AC025287.2, AC025766.1, AC025946.1, AC026124.2, AC026191.1, AC026202.2, AC026471.1, AC026691.1, AC027031.2, AC027644.3, AC027801.1, AC034102.3, AC034223.1, AC048341.2, AC051619.7, AC051619.8, AC055717.2,
AC064801.1, AC064807.3, AC064836.3, AC067817.1, AC067930.1, AC068205.2, AC068389.2, AC068473.5, AC068675.1, AC068724.1, AC068831.6, AC068987.2, AC069185.1, AC069213.1, AC073046.1, AC073263.2, AC073283.2, AC073508.3, AC073896.4, AC074032.1, AC074044.1, AC078802.1, AC078850.2, AC079305.1, AC079305.3,
AC079447.1, AC080013.5, AC083843.2, AC083880.1, AC083900.1, AC084018.1, AC084018.2, AC084125.1, AC084809.1, AC084871.1, AC087289.2, AC087388.1, AC087749.2, AC090115.1, AC090229.1, AC090607.5, AC090844.2, AC091212.1, AC091271.1, AC091965.1, AC092265.1, AC092675.1, AC092807.3, AC092920.1, AC092941.1,
AC092941.2, AC092944.1, AC093152.1, AC093484.2, AC093512.1, AC093627.7, AC093904.1, AC096588.1, AC096920.1, AC097372.1, AC097532.2, AC097641.2, AC098934.4, AC099524.1, AC099541.1, AC100778.3, AC100835.1, AC103724.3, AC103808.3, AC103952.1, AC104506.1, AC104534.1, AC104662.2, AC104777.1, AC105137.2,
AC106028.2, AC106037.3, AC106791.2, AC106799.1, AC107884.2, AC108134.2, AC108136.1, AC108673.2, AC110769.2, AC111149.2, AC111198.1, AC112220.2, AC112236.2, AC113146.1, AC114401.1, AC114730.1, AC114956.3, AC116025.2, AC118553.1, AC120024.1, AC120498.9, AC124067.4, AC124944.1, AC125494.1, AC126118.1,
AC126696.1, AC127002.2, AC127521.1, AC128709.1, AC129510.1, AC132217.1, AC132872.1, AC132872.3, AC133550.3, AC133552.5, AC134043.2, AC134682.1, AC135048.3, AC135050.5, AC135178.4, AC135279.4, AC135507.1, AC137590.2, AC137630.3, AC137834.2, AC138207.4, AC138466.1, AC139530.1, AC142472.1, AC144450.1,
AC145285.3, AC145285.6, AC145423.3, AC231533.1, AC243585.2, AC243829.1, AC243960.3, AC245014.1, AC245014.3, AC245052.1, AC254633.1, ACAA1, ACAA2, ACACB, ACAD10, ACAD11, ACAD8, ACAD9, ACADM, ACAP3, ACAT1, ACAT2, ACBD3, ACBD4, ACBD5,
ACBD7, ACCS, ACD, ACER2, ACIN1, ACLY, ACO2, ACOT2, ACOT6, ACOT7, ACOT8, ACOX1, ACOX3, ACP1, ACP2, ACP6, ACSF3, ACSL6, ACSS2, ACTB, ACTG1, ACTG1P25, ACTL6B, ACTMAP, ACTN1,
ACTN3, ACTR1B, ACTR2, ACTR3, ACTR3C, ACTR6, ACVR1, ACVR2A, ACY1, ACY3, ACYP1, ACYP2, AD000671.3, ADAM10, ADAM11, ADAM15, ADAM17, ADAM28, ADAM9, ADAMTS5, ADAMTS7P4, ADAMTSL4, ADAMTSL5, ADAP1, ADAP2,
ADAR, ADARB1, ADAT1, ADAT2, ADAT3, ADCK1, ADCK5, ADCY6, ADCY6-DT, ADCY9, ADGRA3, ADGRE3, ADGRE5, ADGRG1, ADGRG3, ADGRG6, ADGRL1-AS1, ADGRV1, ADH4, ADH5, ADIPOQ, ADK, ADM, ADM2, ADNP,
ADPGK, ADPRHL1, ADPRM, ADPRS, ADRA1D, ADRM1, ADSL, ADSS1, ADTRP, AEN, AF129075.2, AF213884.3, AFDN, AFF1, AFF4, AFG1L, AFG2A, AFG2B, AFG3L2, AFMID, AGAP1-IT1, AGAP3, AGBL2, AGBL5, AGBL5-AS1,
AGFG1, AGGF1, AGK, AGK-DT, AGL, AGMAT, AGO2, AGO3, AGPAT5, AGPS, AGPS-DT, AGRN, AGT, AGXT, AGXT2, AHCTF1, AHCY, AHCYL2, AHI1, AHI1-DT, AHNAK, AHSA1, AHSA2P, AHSG, AIDA,
AIFM2, AIFM3, AIG1, AIMP2, AIP, AIRIM, AJ003147.2, AJAP1, AJUBA, AK2, AK3, AK5, AK6, AK7, AK9, AKAP1, AKAP1-DT, AKAP10, AKAP11, AKAP13, AKAP17A, AKAP2, AKAP3, AKAP6, AKAP8L,
AKAP9, AKIP1, AKIRIN1, AKR1A1, AKR1B10, AKT1S1, AL008635.1, AL008718.2, AL020996.1, AL020997.2, AL021578.1, AL022157.1, AL023806.1, AL031432.3, AL031665.2, AL034374.1, AL034428.1, AL035420.3, AL035701.1, AL049780.2, AL080276.2, AL080317.1, AL109614.1, AL110115.2, AL117332.1,
AL118558.3, AL121672.1, AL121672.3, AL121759.2, AL121761.1, AL121790.2, AL121820.2, AL121944.1, AL132711.1, AL132712.1, AL132857.1, AL133396.2, AL133410.1, AL133551.1, AL136982.7, AL137071.1, AL137802.2, AL137856.1, AL138760.1, AL138762.1, AL138831.1, AL138831.2, AL138885.2, AL139099.4, AL139230.1,
AL139288.1, AL139412.1, AL158152.2, AL158835.2, AL158847.1, AL160035.1, AL160291.1, AL160411.1, AL161640.1, AL161669.1, AL161772.1, AL161937.1, AL161938.1, AL162171.1, AL353708.3, AL353747.2, AL353801.3, AL353803.5, AL354861.3, AL355076.2, AL355303.1, AL355472.2, AL355497.2, AL355870.1, AL356310.1,
AL356488.2, AL357033.3, AL357314.1, AL358472.4, AL358613.2, AL358933.1, AL359397.1, AL359711.2, AL359878.1, AL360012.1, AL365295.1, AL365356.4, AL365436.2, AL391069.3, AL392046.1, AL392172.1, AL445645.1, AL449266.1, AL450468.2, AL451137.2, AL512506.1, AL512604.3, AL513165.1, AL513211.1, AL513320.1,
AL583722.2, AL583839.1, AL592114.3, AL596094.1, AL627171.1, AL645608.1, AL645941.1, AL691403.2, AL691482.3, AL731684.1, AL807740.1, AL807752.3, ALAD, ALAS1, ALCAM, ALDH18A1, ALDH1B1, ALDH3A2, ALDH3B2, ALDH7A1, ALDOA, ALDOC, ALG1, ALG10, ALG10B,
ALG11, ALG13, ALG14, ALG1L9P, ALG3, ALG5, ALG6, ALG8, ALKBH1, ALKBH2, ALKBH3, ALKBH4, ALKBH5, ALKBH7, ALKBH8, ALMS1, ALOX12B, ALOX12P2, ALOXE3, ALPL, ALS2, AMACR, AMBP, AMBRA1, AMD1,
AMDHD1, AMN1, AMOTL2, AMPD2, AMZ2, ANAPC10, ANAPC13, ANAPC15, ANAPC16, ANAPC4, ANAPC5, ANGEL1, ANGPTL4, ANGPTL8, ANKAR, ANKEF1, ANKFN1, ANKLE2, ANKMY1, ANKMY2, ANKRA2, ANKRD1, ANKRD11, ANKRD11-AS2, ANKRD12,
ANKRD13A, ANKRD13C, ANKRD13C-DT, ANKRD13D, ANKRD16, ANKRD17, ANKRD17-DT, ANKRD19P, ANKRD20A5P, ANKRD22, ANKRD23, ANKRD24, ANKRD28, ANKRD31, ANKRD34A, ANKRD36, ANKRD37, ANKRD39, ANKRD40, ANKRD40CL, ANKRD42, ANKRD42-DT, ANKRD46, ANKRD49, ANKRD54,
ANKS1A, ANKS3, ANKS4B, ANKZF1, ANLN, ANO10, ANO6, ANO7, ANP32B, ANP32E, ANXA11, ANXA2, ANXA2R, ANXA4, ANXA5, ANXA7, AOC3, AOPEP, AP000769.2, AP000781.1, AP000894.4, AP000997.2, AP001062.2, AP001107.3, AP001160.2,
AP001160.3, AP001267.1, AP001267.2, AP001269.4, AP001412.1, AP001432.1, AP001437.1, AP001453.1, AP001596.1, AP002761.2, AP002761.4, AP002893.1, AP003068.1, AP003119.3, AP003128.1, AP003306.1, AP003419.2, AP003419.3, AP003555.1, AP003680.1, AP004609.3, AP005137.2, AP005329.3, AP006287.2, AP006748.1,
AP1AR, AP1B1, AP1G1, AP1G2, AP1M1, AP1S2, AP2A2, AP2B1, AP2S1, AP3B1, AP3B2, AP3M2, AP3S1, AP3S2, AP4B1, AP4E1, AP4M1, AP4S1, AP5M1, AP5S1, AP5Z1, APAF1, APBA3, APBB2, APC,
APEH, APEX2, APH1A, APH1B, API5, APIP, APLF, APLP2, APMAP, APOA2, APOB, APOBEC3B, APOC2, APOC3, APOF, APOH, APOL1, APOM, APOO, APPL2, APRT, APTX, AQP6, AQP7, AQR,
ARAF, ARAP1, ARB2A, ARCN1, AREG, AREL1, ARF1, ARF3, ARF6, ARFGAP1, ARFGAP2, ARFGEF1-DT, ARFGEF2, ARFIP1, ARFIP2, ARFRP1, ARG2, ARGLU1, ARHGAP1, ARHGAP11A, ARHGAP11B-DT, ARHGAP12, ARHGAP18, ARHGAP21, ARHGAP22,
ARHGAP24, ARHGAP26, ARHGAP27, ARHGAP28, ARHGAP31-AS1, ARHGAP32, ARHGAP4, ARHGAP40, ARHGAP42, ARHGAP45, ARHGAP5, ARHGDIA, ARHGEF1, ARHGEF10L, ARHGEF11, ARHGEF12, ARHGEF17-AS1, ARHGEF2, ARHGEF2-AS2, ARHGEF25, ARHGEF28, ARHGEF37, ARHGEF38, ARHGEF39, ARID1A,
ARID1B, ARID2, ARID3B, ARID4A, ARID4B, ARID5B, ARIH1, ARIH2, ARK2N, ARL11, ARL14EP, ARL15, ARL2BP, ARL4A, ARL4D, ARL5B, ARL6, ARL6IP1, ARL6IP4, ARL6IP5, ARL6IP6, ARL8B, ARMC1, ARMC10, ARMC12,
ARMC5, ARMC6, ARMC7, ARMCX5, ARMCX5-GPRASP2, ARMH3, ARMH4, ARNT2, ARPC1A, ARPC2, ARPC3, ARPC4, ARPC4-TTLL3, ARPC5, ARPC5L, ARPP19, ARRB1, ARRDC1-AS1, ARRDC2, ARRDC3, ARRDC3-AS1, ARSB, ARSF, ARSG, ARV1,
ASAH1, ASB1, ASB16-AS1, ASB6, ASB7, ASB8, ASB9, ASCC1, ASCC2, ASF1B, ASGR1, ASGR2, ASH2L, ASL, ASNS, ASPH, ASPSCR1, ASTE1, ASXL1, ASXL2, ATAD1, ATAD2, ATAD3C, ATAD5, ATAT1,
ATE1, ATF1, ATF2, ATF3, ATF4, ATF6, ATF6-DT, ATF7, ATF7-NPFF, ATF7IP2, ATG10, ATG101, ATG12, ATG13, ATG14, ATG16L1, ATG3, ATG4B, ATG4C, ATG5, ATG7, ATG9A, ATIC, ATL2, ATM,
ATMIN, ATN1, ATOSA, ATP10A, ATP11A, ATP11B, ATP13A1, ATP13A3, ATP13A4, ATP1A1-AS1, ATP1B1, ATP1B3, ATP23, ATP2A2, ATP2B1, ATP2B4, ATP2C1, ATP5F1B, ATP5F1C, ATP5IF1, ATP5MC1, ATP5ME, ATP5MF, ATP5MF-PTCD1, ATP5MG,
ATP5MJ, ATP5MK, ATP5PB, ATP5PD, ATP5PF, ATP6V0A1, ATP6V0A2, ATP6V0B, ATP6V1A, ATP6V1B2, ATP6V1D, ATP6V1E2, ATP6V1F, ATP6V1G2, ATP6V1G2-DDX39B, ATP6V1H, ATP7A, ATP7B, ATP8A1, ATP8B1, ATP8B1-AS1, ATPSCKMT, ATR, ATRN, ATXN10,
ATXN1L, ATXN2, ATXN2-AS, ATXN2L, ATXN7L1, ATXN7L3, ATXN7L3-AS1, ATXN7L3B, AUP1, AURKA, AURKAIP1, AURKB, AVEN, AVIL, AVL9, AVPI1, AXDND1, AXIN1, AXL, AZI2, AZIN1, B3GALNT1, B3GALT4, B3GALT9, B3GAT1,
B3GAT3, B4GALT1-AS1, B4GALT4, B4GALT7, B4GAT1, B4GAT1-DT, B9D1, BAALC, BABAM1, BACC1, BACE1, BACH2, BAG1, BAG3, BAG4, BAG5, BAG6, BAHCC1, BAIAP2, BAIAP2-DT, BAK1, BANF1, BANP, BAP1, BARD1,
BARHL1, BATF2, BATF3, BAZ1A-AS1, BAZ1B, BAZ2A, BBC3, BBIP1, BBLN, BBOF1, BBS1, BBS10, BBS4, BCAM, BCAN-AS2, BCAP29, BCAP31, BCAR1, BCAR3, BCAS2, BCAS3, BCCIP, BCDIN3D-AS1, BCKDHA, BCKDK,
BCL10, BCL2L1, BCL2L12, BCL2L13, BCL2L2, BCL2L2-PABPN1, BCL3, BCL6, BCL7A, BCL7B, BCL9, BCLAF1, BCO2, BCS1L, BDH1, BDNF-AS, BDP1, BECN1, BET1L, BFAR, BFSP1, BFSP2, BHLHE40, BICD2, BICDL2,
BICRAL, BIN1, BIN3, BIRC2, BIRC3, BIRC5, BIRC6, BIRC7, BIVM, BKGD, BLCAP, BLM, BLNK, BLOC1S1, BLOC1S2, BLOC1S4, BLOC1S5, BLOC1S5-TXNDC5, BLOC1S6, BLTP2, BLTP3A, BLVRA, BLVRB, BLZF1, BMERB1,
BMI1, BMP2K, BMP2K-DT, BMP3, BMP4, BMPER, BMS1, BMS1P4, BMS1P4-AGAP5, BNC2, BNIP1, BNIP2, BNIP3L, BNIP3P25, BNIPL, BOD1, BOD1L1, BOLA3, BOLA3-DT, BORA, BORCS5, BORCS7, BORCS8, BPGM, BPHL,
BPIFB1, BPIFB2, BPNT1, BPTF, BRAF, BRAP, BRAT1, BRCA1, BRCA2, BRCC3, BRD2, BRD3OS, BRD7, BRD8, BRD9, BRF1, BRF2, BRI3, BRI3BP, BRINP2, BRINP3, BRINP3-DT, BRIX1, BROX, BRWD1,
BSCL2, BSDC1, BSG, BTAF1, BTBD1, BTBD10, BTBD19, BTBD2, BTBD6, BTBD8, BTF3, BTF3L4, BTG1, BTG2, BTG2-DT, BTG4, BTK, BTN3A2, BTRC, BUB1B, BUB3, BUD13, BUD13-DT, BUD31, BX284668.6,
BX323046.1, BYSL, BZW1, BZW2, C10orf88, C10orf88B, C10orf95-AS1, C11orf24, C11orf58, C11orf65, C11orf91, C11orf98, C12orf43, C12orf56, C12orf57, C12orf75, C12orf76, C13orf46, C14orf119, C14orf93, C15orf40, C15orf61, C16orf46, C16orf95, C16orf95-DT,
C17orf100, C17orf58, C17orf75, C18orf32, C19orf12, C19orf25, C19orf38, C19orf44, C19orf47, C19orf48P, C19orf53, C1D, C1GALT1C1L, C1orf105, C1orf116, C1orf122, C1orf220, C1orf52, C1orf74, C1QBP, C1QTNF2, C1QTNF6, C1RL, C1RL-AS1, C2,
C20orf204, C20orf96, C21orf91, C22orf39, C22orf46P, C2CD3, C2CD5, C2orf15, C2orf42, C2orf68, C2orf76, C2orf92, C3orf38, C3orf86P, C4orf33, C4orf36, C4orf46, C5, C5AR2, C5orf15, C6orf120, C6orf132, C6orf136, C6orf47, C6orf52,
C6orf89, C7orf25, C8A, C8G, C8orf33, C8orf44, C8orf76, C8orf82, C9, C9orf163, C9orf40, C9orf78, C9orf85, CA12, CA13, CA5BP1, CA8, CAAP1, CAB39, CAB39L, CABLES1, CABLES2, CACNA1C-IT2, CACNA2D4, CACNB3,
CADM1, CAGE1, CALCOCO1, CALM1, CALM2, CALR, CALR3, CALU, CAMK2B, CAMKK2, CAMKMT, CAMLG, CAMSAP2, CAMTA2, CAND1, CANT1, CANX, CAP1, CAP2, CAPG, CAPN10, CAPN15, CAPN8, CAPNS1, CAPRIN1,
CAPRIN2, CAPS2, CAPZA1, CAPZA2, CAPZB, CARD10, CARD8, CARHSP1, CARHSP1-DT, CARMIL2P1, CARNMT1, CARS1, CARS2, CASC11, CASC3, CASD1, CASKIN2, CASP10, CASP2, CASP3, CASP4, CASP8, CASP9, CAST, CAT,
CATSPER1, CATSPERD, CBFA2T2, CBFB, CBLL1, CBLL1-AS1, CBLN3, CBR1, CBX1, CBX2, CBX3, CBX4, CBX5, CC2D1B, CC2D2A, CC2D2B, CCAR2, CCDC102B, CCDC106, CCDC107, CCDC117, CCDC12, CCDC121, CCDC124, CCDC125,
CCDC126, CCDC127, CCDC134, CCDC137, CCDC14, CCDC142, CCDC144NL, CCDC146, CCDC148, CCDC149, CCDC15, CCDC150, CCDC159, CCDC171, CCDC18, CCDC183, CCDC191, CCDC192, CCDC22, CCDC25, CCDC30, CCDC32, CCDC34, CCDC38, CCDC39-AS1,
CCDC40, CCDC43, CCDC47, CCDC51, CCDC57, CCDC59, CCDC6, CCDC61, CCDC66, CCDC7, CCDC71, CCDC77, CCDC82, CCDC83, CCDC86, CCDC88B, CCDC9, CCDC90B, CCDC91, CCDC97, CCER1, CCL20, CCN1, CCN2, CCNB1,
CCNB2, CCNC, CCND3, CCNDBP1, CCNG1, CCNG2, CCNH, CCNI, CCNJ, CCNL1, CCNL2, CCNT2, CCNYL1, CCP110, CCPG1, CCS, CCT2, CCT4, CCT5, CCT6A, CCT6B, CCT6P1, CCT7, CCT8, CCZ1,
CCZ1B, CCZ1P1, CD151, CD163L1, CD164, CD200R1, CD24, CD27-AS1, CD274, CD2BP2, CD3D, CD40, CD46, CD55, CD59, CD63, CD63-AS1, CD72, CD99, CDADC1, CDC123, CDC14B, CDC25B, CDC25C, CDC26,
CDC27, CDC37L1, CDC37L1-DT, CDC40, CDC42, CDC42BPA, CDC42EP4, CDC42SE1, CDC45, CDC50A, CDC50B, CDC73, CDCA2, CDCA3, CDCA8, CDH1, CDH13-AS2, CDH24, CDH3, CDHR3, CDIN1, CDIPT, CDIPTOSP, CDK1, CDK10,
CDK11A, CDK11B, CDK12, CDK13, CDK16, CDK17, CDK18, CDK19, CDK20, CDK2AP2, CDK4, CDK5, CDK5RAP1, CDK5RAP2, CDK5RAP3, CDK6, CDK6-AS1, CDK7, CDK9, CDKAL1, CDKL1, CDKL3, CDKN1A, CDKN2AIP, CDKN2B,
CDKN2C, CDNF, CDON, CDPF1, CDR2, CEACAM1, CEACAM16-AS1, CEACAM19, CEBPB-AS1, CEBPD, CEBPZ, CEBPZOS, CELF1, CELF3, CELF6, CELSR1, CELSR3, CEMP1, CENATAC, CENPA, CENPC, CENPF, CENPK, CENPL, CENPN,
CENPO, CENPP, CENPQ, CENPS, CENPS-CORT, CENPT, CENPU, CENPX, CEP104, CEP120, CEP131, CEP135, CEP15, CEP164, CEP170, CEP170B, CEP19, CEP20, CEP250, CEP290, CEP295, CEP41, CEP44, CEP55, CEP57,
CEP57L1, CEP63, CEP70, CEP76, CEP89, CEP95, CEP97, CEPT1, CERS2, CERS4, CERT1, CES2, CETN3, CETN3-AS1, CFAP119, CFAP144, CFAP20, CFAP210, CFAP263, CFAP298, CFAP298-TCP10L, CFAP36, CFAP410, CFAP418, CFAP53,
CFAP54, CFAP57, CFAP58, CFAP58-DT, CFAP61, CFAP69, CFAP70, CFAP97, CFAP97P1, CFAP99, CFB, CFDP1, CFL1, CFL1P1, CFLAR, CGGBP1, CGRRF1, CHAC1, CHAMP1, CHCHD1, CHCHD2, CHCHD3, CHCHD4, CHCHD5, CHCHD7,
CHCT1, CHD1, CHD1L, CHD2, CHD3, CHD6, CHD8, CHD9, CHEK1, CHERP, CHFR, CHI3L2, CHIC2, CHID1, CHILL1, CHKA, CHMP1A, CHMP1B, CHMP2A, CHMP2B, CHMP3, CHMP4B, CHMP4C, CHMP5, CHMP6,
CHMP7, CHN2, CHORDC1, CHP1, CHPF, CHPF2, CHRAC1, CHRD, CHRM1-AS1, CHRNA2, CHST12, CHST3, CHST7, CHTF8, CHUK, CIAO1, CIAO2B, CIAO3, CIAPIN1, CIB2, CIBAR1, CIC, CIDEC, CIDECP1, CILK1,
CIMIP5, CIP2A, CIPC, CIRBP, CIRSR, CISD2, CISD3, CISH, CISTR, CIT, CITED2, CIZ1, CKAP2, CKAP2-DT, CKB, CKMT2, CKMT2-AS1, CKS1B, CKS2, CLASP1, CLASRP, CLBA1, CLCC1, CLCF1, CLCN3,
CLCN4, CLCN6, CLDN12, CLDN23, CLDN4, CLDN6, CLDN8, CLDND2, CLEC16A, CLHC1, CLIC1, CLIC3, CLINT1, CLIP1, CLK1, CLK2, CLK3, CLK4, CLMN, CLN3, CLN5, CLN8, CLN8-AS1, CLNS1A, CLP1,
CLPB, CLPTM1, CLPTM1L, CLPX, CLTA, CLTC, CLU, CLVS1, CLYBL, CMAS, CMC1, CMTM6, CMTM7, CMTM8, CMTR1, CMTR2, CNBD2, CNDP2, CNEP1R1, CNIH1, CNIH3, CNKSR1, CNN2, CNN3, CNOT10,
CNOT12, CNOT2, CNOT8, CNOT9, CNP, CNPPD1, CNPY4, CNRIP1, CNST, CNTD1, CNTN2, CNTRL, CNTROB, COA1, COA3, COA4, COA5, COA6, COA6-AS1, COA8, COASY, COBLL1, COG3, COG4, COG7,
COG8, COIL, COL4A2, COL6A4P1, COL7A1, COL9A2, COL9A3, COMMD1, COMMD10, COMMD2, COMMD4, COMMD5, COMMD6, COMT, COMTD1, COP1, COPA, COPB1, COPB2, COPB2-DT, COPE, COPG1, COPS2, COPS3, COPS4,
COPS5, COPS7A, COPS7B, COPS8, COPS8-DT, COPS9, COPZ1, COPZ2, COQ10B, COQ3, COQ4, COQ5, COQ6, COQ7, COQ7-DT, COQ8A, COQ8B, COQ9, CORO1C, CORO7, COTL1, COX10, COX10-DT, COX11, COX14,
COX15, COX16, COX17, COX18, COX19, COX20, COX4I1, COX5B, COX6A1, COX6B1, COX6C, COX7A2, COX7A2L, COX7B, COX7C, COX8A, COXFA4, CPAP, CPB2, CPB2-AS1, CPD, CPE, CPEB2, CPEB2-DT, CPEB4,
CPLANE2, CPLX2, CPNE1, CPNE3, CPNE8, CPOX, CPQ, CPS1, CPSF1, CPSF2, CPSF3, CPSF6, CPSF7, CPT2, CPTP, CPVL, CRACR2B, CRADD, CRBN, CRCP, CREB1, CREB3, CREB5, CREBRF, CREBZF,
CRELD1, CREM, CRIP1, CRIP2, CRIPT, CRIPTO, CRISPLD1, CRISPLD2, CRK, CRNKL1, CROCCP2, CRTC1, CRTC2, CRTC3-AS1, CRY2, CRYZ, CRYZL2P, CRYZL2P-SEC16B, CS, CSAD, CSDE1, CSE1L, CSE1L-DT, CSF2, CSF3,
CSGALNACT1, CSGALNACT2, CSGALNACT2-DT, CSK, CSKMT, CSNK1A1, CSNK1E, CSNK1G1, CSNK1G2, CSNK1G3, CSNK2A1, CSNK2B, CSPP1, CSRNP1, CSRNP2, CSRP1, CST13P, CST3, CSTF1, CSTPP1, CT66, CTCF, CTDNEP1, CTDP1, CTDP1-DT,
CTDSP1, CTDSP2, CTDSPL2, CTH, CTIF, CTNNA1, CTNNA1-AS1, CTNNB1, CTNNBIP1, CTNNBL1, CTNND1, CTNS, CTPS2, CTR9, CTRB1, CTSA, CTSB, CTSC, CTSD, CTTN, CTTNBP2NL, CTU1, CTU2, CUEDC1, CUEDC2,
CUL2, CUL3, CUL4A, CUL5, CUL7, CUL9, CUTA, CUTALP, CWC22, CWC25, CWC27, CWF19L1, CWF19L2, CXCL16, CXCL2, CXCL8, CXorf38, CXorf58, CXXC1, CXXC5, CXXC5-AS1, CYB561, CYB561A3, CYB561D1, CYB561D2,
CYB5A, CYB5B, CYB5D1, CYB5D2, CYB5R1, CYB5R4, CYBA, CYBC1, CYBRD1, CYCS, CYFIP1, CYGB, CYP1A1, CYP1B1, CYP1B1-AS1, CYP20A1, CYP27A1, CYP2C23P, CYP2E1, CYP2R1, CYP46A1, CYP4F11, CYP4F12, CYP4V2, CYP8B1,
CYREN, CYRIB, CYSRT1, CYSTM1, CYTH1, CYTH2, CZIB, CZIB-DT, DAAM1, DAB2, DAD1, DAGLA, DAGLB, DALRD3, DANCR, DAO, DAP-DT, DAPK3, DARS1-AS1, DAXX, DAZAP1, DAZAP2, DBF4B, DBI, DBNDD2,
DBNL, DBR1, DBT, DCAF1, DCAF11, DCAF13, DCAF15, DCAF16, DCAF17, DCAF4, DCAF5, DCAF6, DCAF7, DCAF8, DCAKD, DCBLD2, DCDC1, DCDC2, DCK, DCLRE1B, DCLRE1C, DCP1A, DCP1B, DCP2, DCPH1,
DCTD, DCTN2, DCTN4, DCTN5, DCTN6, DCTN6-DT, DCTPP1, DCUN1D3, DCUN1D4, DCUN1D5, DDA1, DDAH2, DDB1, DDB2, DDHD1, DDHD1-DT, DDIAS, DDIT4, DDRGK1, DDX1, DDX10, DDX17, DDX18, DDX19A, DDX19A-DT,
DDX19B, DDX20, DDX21, DDX24, DDX27, DDX39B, DDX39B-AS1, DDX3Y, DDX41, DDX42, DDX46, DDX47, DDX49, DDX5, DDX50, DDX55, DDX56, DDX59, DDX59-AS1, DDX6, DEAF1, DECR1, DECR2, DEDD, DEF6,
DEGS2, DEK, DELE1, DENND10, DENND2B, DENND2D, DENND3, DENND3-AS1, DENND4A, DENND4B, DENND5B-AS1, DENND6A, DENND6A-DT, DENND6B, DENR, DEPDC1B, DEPDC4, DEPDC7, DERL1, DERL2, DESI2, DET1, DFFA, DFFB, DGAT1,
DGCR8, DGKA, DGKB, DGKD, DGKG, DGUOK, DGUOK-AS1, DHFR, DHFR2, DHPS, DHRS1, DHRS12, DHRS13, DHRS2, DHRS4, DHRS4-AS1, DHRS7B, DHTKD1, DHX15, DHX16, DHX29, DHX30, DHX32, DHX36, DHX38,
DHX8, DHX9, DIABLO, DIAPH1, DIAPH3, DICER1, DICER1-AS1, DIDO1, DIMT1, DIO2, DIP2B, DIP2C-AS1, DIPK2A, DIS3, DIS3L2, DISC1, DISP1, DIXDC1, DKKL1, DLAT, DLC1, DLD, DLEU2, DLG1, DLG1-AS1,
DLG2, DLGAP4, DLGAP4-AS1, DLGAP5, DLL1, DLST, DLX1, DLX3, DLX4, DMAC2, DMAC2L, DMAP1, DMC1, DMTF1, DMTF1-AS1, DMWD, DMXL1, DNA2, DNAAF10, DNAAF19, DNAAF3, DNAAF5, DNAAF8, DNAH14, DNAI1,
DNAI4, DNAI7, DNAJA1, DNAJA3, DNAJB1, DNAJB11, DNAJB12, DNAJB13, DNAJB14, DNAJB4, DNAJB9, DNAJC1, DNAJC11, DNAJC14, DNAJC16, DNAJC17, DNAJC2, DNAJC21, DNAJC24, DNAJC25, DNAJC25-GNG10, DNAJC3-DT, DNAJC4, DNAJC5B, DNAJC7,
DNAJC9-AS1, DNAL1, DNALI1, DNASE1, DNLZ, DNM1, DNM1L, DNTTIP1, DNTTIP2, DOC2A, DOCK4, DOCK6, DOCK7-DT, DOK4, DOLK, DOP1A, DOP1B, DORIP1, DPAGT1, DPCD, DPH1, DPH3, DPH5, DPH5-DT, DPH7,
DPM1, DPM2, DPM3, DPP3, DPP8, DPP9, DPY19L1, DPY19L2, DPY19L3, DPY19L3-DT, DPY19L4, DPY30, DPYSL2, DQX1, DR1, DRAM1, DRAM2, DRC2, DRC4, DRC9, DRD1, DRG1, DRG2, DROSHA, DSCAM-AS1,
DSCC1, DSE, DSEL-AS1, DSN1, DSP, DSP-AS1, DST, DSTN, DSTYK, DTD1, DTD2, DTL, DTNA, DTWD1, DTX3L, DTX4, DTYMK, DUS1L, DUS2, DUS3L, DUSP1, DUSP11, DUSP16, DUSP19, DUSP3,
DUSP6, DUSP9, DUT, DVL2, DVL3, DXO, DYM, DYNC1H1, DYNC1I2, DYNC1LI1, DYNC2I2, DYNLL1, DYNLRB1, DYNLRB2, DYNLT1, DYNLT2, DYNLT2B, DYRK1A, DYRK1B, DZANK1, DZIP1L, DZIP3, E2F4, E2F5, EAF1,
EAF2, EAPP, EARS2, EBAG9, EBF4, EBLN3P, EBNA1BP2, ECD, ECE1, ECE2, ECH1, ECHDC1, ECHDC2, ECI1, ECPAS, ECSIT, ECT2, EDC3, EDC4, EDEM1, EDEM2, EDEM3, EDF1, EDRF1, EDRF1-DT,
EEA1, EEF1A1, EEF1A1P23, EEF1A1P45, EEF1AKMT1, EEF1AKMT2, EEF1B2, EEF1D, EEF1E1, EEF1G, EEF2, EEF2K, EEF2KMT, EEFSEC, EEIG1, EEPD1, EFCAB11, EFCAB12, EFCAB13, EFCAB14, EFCAB7, EFEMP2, EFHB, EFHC1, EFL1,
EFNA1, EFNB1, EFR3B, EFTUD2, EGLN3, EGOT, EGR1, EHBP1, EHBP1L1, EHD1, EHD4-AS1, EHHADH, EHMT1, EID3, EIF1AD, EIF1B, EIF2A, EIF2AK1, EIF2B1, EIF2B2, EIF2B4, EIF2B5, EIF2D, EIF2S1, EIF2S2,
EIF3B, EIF3D, EIF3E, EIF3F, EIF3G, EIF3H, EIF3I, EIF3J, EIF3J-DT, EIF3K, EIF3L, EIF3M, EIF4A1, EIF4B, EIF4E, EIF4E3, EIF4EBP2, EIF4EBP3, EIF4ENIF1, EIF4G1, EIF4G2, EIF4G3, EIF5, EIF5A, EIF5A2,
EIF5B, EIF6, EIPR1, ELAC1, ELAC2, ELAVL1, ELF1, ELF2, ELF3, ELF5, ELFN1-AS1, ELK3, ELK4, ELL2, ELL3, ELMO1, ELMOD2, ELMOD3, ELN-AS1, ELOA, ELOA-AS1, ELOC, ELOVL3, ELOVL5, ELOVL6,
ELOVL7, ELP1, ELP2, ELP3, ELP4, ELP5, ELP6, EMC1, EMC1-AS1, EMC2, EMC3, EMC4, EMC6, EMC7, EMC8, EMC9, EME1, EME2, EMG1, EMG1-1, EMID1, EMILIN2, EML2, EML3, EML4,
EML6, EMSY, EMSY-DT, ENC1, ENDOG, ENDOV, ENKUR, ENO1, ENO3, ENPP3, ENPP4, ENSA, ENSG00000064489, ENSG00000100101, ENSG00000105793, ENSG00000111671, ENSG00000111780, ENSG00000111850, ENSG00000114374, ENSG00000115239, ENSG00000116957, ENSG00000120341, ENSG00000120709, ENSG00000124224, ENSG00000124593,
ENSG00000130703, ENSG00000139323, ENSG00000140650, ENSG00000144455, ENSG00000145075, ENSG00000145391, ENSG00000145979, ENSG00000146147, ENSG00000148362, ENSG00000150526, ENSG00000151327, ENSG00000151611, ENSG00000152926, ENSG00000156273, ENSG00000158169, ENSG00000159216, ENSG00000159239, ENSG00000163156, ENSG00000166104, ENSG00000166848, ENSG00000167774, ENSG00000167807, ENSG00000169084, ENSG00000169093, ENSG00000170919

Factor: ETV4 (ETS variant transcription factor 4)
